GO term: positive regulation of respiratory burst involved in inflammatory response
Species: Rattus norvegicus
Database: Gene Ontology annotations
Description: Any process that increases the rate, frequency or extent of a phase of elevated metabolic activity, during which oxygen consumption increases made as a defense response ; this leads to the production, by an NADH dependent system, of hydrogen peroxide (H2O2), superoxide anions and hydroxyl radicals.
Identifier: GO:0060265
Parent terms: is a positive regulation of immune effector process; is a positive regulation of innate immune response; is a positive regulation of inflammatory response; is a positive regulation of multicellular organismal process; is a regulation of respiratory burst involved in inflammatory response; is a positive regulation of respiratory burst
Regulates: positively regulates respiratory burst involved in inflammatory response
Aspect: biological process
Evidence codes: ISO sequence orthology

Genes annotated directly (2):
- Lbp (lipopolysaccharide binding protein): involved in, ISO
- Rps19 (ribosomal protein S19): involved in, ISO
